Disease: neurodegeneration with brain iron accumulation 4
Species: Homo sapiens
Database: Rat Genome Database disease ontology annotations
Description: A neurodegeneration with brain iron accumulation that has material basis in autosomal recessive inheritance of mutation in the C19orf12 gene on chromosome 19q12.
Identifier: DOID:0110738
Synonyms: MITOCHONDRIAL PROTEIN-ASSOCIATED NEURODEGENERATION; MPAN; NBIA4; NBIA due to C19orf12 mutation; neurodegeneration with brain iron accumulation due to C19orf12 mutation; neurodegeneration with brain iron accumulation type 4
Parent terms: is a autosomal recessive disease; is a neurodegeneration with brain iron accumulation
Evidence codes: IAGP association of genotype and phenotype; ISS sequence or structural similarity

Genes annotated directly (1):
- C19orf12 (chromosome 19 open reading frame 12): IAGP from ClinVar; IAGP from OMIM; IAGP from ClinVar PMID:17576681; 11 more
